Organism: Schizosaccharomyces pombe
Source: Gene Ontology annotations
Aspect: biological process
Evidence codes: IBA biological aspect of ancestor; IEA electronic annotation

Genes annotated directly (2):
- SPOM_SPAC24C9.09 (threonine--tRNA (Thr) ligase): involved in, IEA; IBA
- trs1 (threonine--tRNA (Thr) ligase Trs1): involved in, IEA; IBA

GO term: threonyl-tRNA aminoacylation
The process of coupling threonine to threonyl-tRNA, catalyzed by threonyl-tRNA synthetase. The threonyl-tRNA synthetase is a class-II synthetase. The activated amino acid is transferred to the 3'-OH group of a threonine-accetping tRNA.
Identifier: GO:0006435
Parent terms: is a tRNA aminoacylation for protein translation
